# PMC10328386-DataSheet 1.pdf-0-ADNP ADNP

Organism: Homo sapiens
Source: Enrichr library Rummagene transcription factors
Set type: gene sets mined from supplementary tables of open-access papers
Resource: https://rummagene.com/

Genes (36):
- ITGB7 (integrin subunit beta 7)
- INSR (insulin receptor)
- ALOX12B (arachidonate 12-lipoxygenase, 12R type)
- CDKN2C (cyclin dependent kinase inhibitor 2C)
- ASXL1 (ASXL transcriptional regulator 1)
- FANCF (FA complementation group F)
- DNAJB1 (DnaJ heat shock protein family (Hsp40) member B1)
- APOL2 (apolipoprotein L2)
- AXIN1 (axin 1)
- FANCG (FA complementation group G)
- CYP17A1 (cytochrome P450 family 17 subfamily A member 1)
- DAXX (death domain associated protein)
- EGFL7 (EGF like domain multiple 7)
- CAP2 (cyclase associated actin cytoskeleton regulatory protein 2)
- APOL1 (apolipoprotein L1)
- BCORL1 (BCL6 corepressor like 1)
- CD274 (CD274 molecule)
- ERRFI1 (ERBB receptor feedback inhibitor 1)
- HDAC2 (histone deacetylase 2)
- GPS2 (G protein pathway suppressor 2)
- FGF4 (fibroblast growth factor 4)
- CNBD1 (cyclic nucleotide binding domain containing 1)
- BBC3 (BCL2 binding component 3)
- BRCA2 (BRCA2 DNA repair associated)
- KMT2D (lysine methyltransferase 2D)
- ERBB2 (erb-b2 receptor tyrosine kinase 2)
- FOXP1 (forkhead box P1)
- GEN1 (GEN1 structure-specific endonuclease)
- EP300 (EP300 lysine acetyltransferase)
- CSF3R (colony stimulating factor 3 receptor)
- KDM6A (lysine demethylase 6A)
- EZR (ezrin)
- IDH1 (isocitrate dehydrogenase (NADP(+)) 1)
- IL10 (interleukin 10)
- CCND2 (cyclin D2)
- CDK12 (cyclin dependent kinase 12)

Study: PMC10328386
